Organism: Homo sapiens
Source: Enrichr library Rare Diseases GeneRIF ARCHS4 Predictions
Set type: genes associated with a disease
Resource: https://www.ncbi.nlm.nih.gov/gene/about-generif

Genes (200):
ACP5, ACSL1, ADA2, ADAM8, ADGRE2, AIF1, ALOX5, AMPD3, AOAH, AP5B1, APBB1IP, APOBR, ARAP1, ARHGAP27, ARHGAP30, ARRB2, BCL3, C1QC, C3AR1, C5AR1, CAPG, CASP4, CCR1, CCR5, CCRL2,
CD14, CD163, CD300LB, CD4, CD40, CD53, CD68, CD86, CEBPB, CLEC4E, CLEC7A, CMKLR1, CREG1, CSF1R, CSF2RB, CTSB, CTSH, CTSS, CTSZ, CYBA, CYBB, CYTH4, DOCK2, DOK3, EFHD2,
EHD1, EMILIN2, EVI2B, FCER1G, FCGR2C, FCGRT, FERMT3, FGD2, FGR, FMNL1, FOLR2, FTL, GBP2, GLIPR2, GM2A, GMIP, GNAI2, GPR84, GPSM3, GRN, HCK, HCLS1, HK3, HLA-A, HLA-B,
HLA-DMA, HLA-DMB, HLA-DPA1, HLA-DPB1, HLA-DRA, HLA-DRB1, HLA-DRB3, HLA-E, IFI30, IFNGR2, IGSF6, IL10RA, IL17RA, IL6R, IRF1, IRF5, ITGAM, ITGAX, LAPTM5, LCP1, LCP2, LGALS9, LGMN, LILRA6, LILRB1,
LILRB2, LILRB3, LILRB4, LILRB5, LITAF, LRRC25, LSP1, LY86, LY96, LYN, MAN2B1, MGAT1, MMP19, MPEG1, MS4A6A, MS4A7, MSC, MX2, MYO1F, MYO1G, MYO9B, NADK, NCF1, NCF1B, NCF1C,
NCF2, NCF4, NCKAP1L, NFAM1, NFKB2, NFKBIE, NINJ1, NOD2, NPC2, NPL, OSCAR, PARVG, PIK3AP1, PIK3R5, PILRA, PLAUR, PLBD1, PLCB2, PLEK, PLEKHO1, PLEKHO2, PPP1R18, PRKCD, PSAP, PTAFR,
PTPN6, PTPRE, RAB7B, RELB, RELT, RHOG, RIN3, RNASE1, RNF19B, RPS6KA1, SAMHD1, SBNO2, SECTM1, SIGLEC1, SIGLEC14, SIGLEC9, SIRPA, SLC11A1, SLC15A3, SLC43A2, SLC7A7, SPI1, SQOR, STAB1, STAT6,
STX11, STXBP2, TAP1, TBXAS1, TCIRG1, TFEB, THEMIS2, TLR2, TLR4, TLR8, TMEM127, TNFAIP2, TNFRSF14, TNFRSF1B, TNFSF13, TNIP1, TOM1, TYMP, TYROBP, UNC93B1, VASP, VAV1, VSIG4, WAS, ZC3H12A

Gene list: Goodpasture syndrome
